Organism: Homo sapiens
Source: Comparative Toxicogenomics Database

Marker or mechanism genes (32):
- ACTA2 (actin alpha 2, smooth muscle): PMID 28789951, 31932644
- ALB (albumin): PMID 30026087
- CCN2 (cellular communication network factor 2): PMID 28789951
- CD68 (CD68 molecule): PMID 28789951
- COL1A1 (collagen type I alpha 1 chain): PMID 28789951, 31932644
- COL3A1 (collagen type III alpha 1 chain): PMID 28789951
- CYGB (cytoglobin): PMID 30026087
- FOS (Fos proto-oncogene, AP-1 transcription factor subunit): PMID 28789951
- HMGB1 (high mobility group box 1): PMID 28789951
- IL1B (interleukin 1 beta): PMID 28789951
- IL6 (interleukin 6): PMID 28789951
- JUN (Jun proto-oncogene, AP-1 transcription factor subunit): PMID 28789951
- KEAP1 (kelch like ECH associated protein 1): PMID 30026087
- MAP3K7 (mitogen-activated protein kinase kinase kinase 7): PMID 28789951
- MAPK1 (mitogen-activated protein kinase 1): PMID 28789951
- MAPK14 (mitogen-activated protein kinase 14): PMID 30026087
- MAPK3 (mitogen-activated protein kinase 3): PMID 28789951
- MAPK8 (mitogen-activated protein kinase 8): PMID 28789951
- MAPK9 (mitogen-activated protein kinase 9): PMID 28789951
- MMP2 (matrix metallopeptidase 2): PMID 28789951
- MMP9 (matrix metallopeptidase 9): PMID 28789951
- MPO (myeloperoxidase): PMID 28789951
- MYD88 (MYD88 innate immune signal transduction adaptor): PMID 28789951
- NFE2L2 (NFE2 like bZIP transcription factor 2): PMID 30026087
- NOS2 (nitric oxide synthase 2): PMID 30026087
- NOS3 (nitric oxide synthase 3): PMID 30026087
- RELA (RELA proto-oncogene, NF-kB subunit): PMID 28789951, 30026087
- TGFB1 (transforming growth factor beta 1): PMID 28789951, 30026087, 31932644
- TIMP1 (TIMP metallopeptidase inhibitor 1): PMID 28789951
- TIMP2 (TIMP metallopeptidase inhibitor 2): PMID 28789951
- TLR4 (toll like receptor 4): PMID 28789951
- TNF (tumor necrosis factor): PMID 28789951

Disease: Cholestasis, Extrahepatic
Identifier: MESH:D001651
